Compound: WAY-353002
Species: Homo sapiens
Database: Probes & Drugs

Targets (11):
- ALDH1A1 (aldehyde dehydrogenase 1 family member A1): biochemical pActivity 4.45
- FTL (ferritin light chain): biochemical pActivity 4.45
- HTT (huntingtin): biochemical pActivity 4.5
- KDM4E (lysine demethylase 4E): biochemical pActivity 4.4
- LMNA (lamin A/C): biochemical pActivity 4.5
- MAPT (microtubule associated protein tau): biochemical pActivity 4.9
- NPC1 (NPC intracellular cholesterol transporter 1): biochemical pActivity 5.6
- NPSR1 (neuropeptide S receptor 1): biochemical pActivity 4.5
- RAB9A (RAB9A, member RAS oncogene family): biochemical pActivity 5.5
- TIMM10 (translocase of inner mitochondrial membrane 10): biochemical pActivity 4.68
- TIMM23 (translocase of inner mitochondrial membrane 23): biochemical pActivity 4.87
